Organism: Homo sapiens
Source: miEAA, GO Annotations indirect mature

microRNAs (124):
- hsa-let-7b-5p
- hsa-miR-106a-5p
- hsa-miR-106b-5p
- hsa-miR-1203
- hsa-miR-1228-3p
- hsa-miR-1245a
- hsa-miR-1247-5p
- hsa-miR-1277-5p
- hsa-miR-1298-5p
- hsa-miR-130b-5p
- hsa-miR-150-5p
- hsa-miR-155-5p
- hsa-miR-15a-5p
- hsa-miR-15b-5p
- hsa-miR-16-5p
- hsa-miR-17-5p
- hsa-miR-186-3p
- hsa-miR-18a-3p
- hsa-miR-190a-3p
- hsa-miR-1913
- hsa-miR-192-5p
- hsa-miR-195-5p
- hsa-miR-196a-5p
- hsa-miR-20a-5p
- hsa-miR-20b-5p
- hsa-miR-21-5p
- hsa-miR-2117
- hsa-miR-218-5p
- hsa-miR-222-3p
- hsa-miR-2276-5p
- hsa-miR-26b-5p
- hsa-miR-302a-3p
- hsa-miR-302b-3p
- hsa-miR-302b-5p
- hsa-miR-302c-3p
- hsa-miR-302d-3p
- hsa-miR-302d-5p
- hsa-miR-302e
- hsa-miR-30a-5p
- hsa-miR-30b-5p
- hsa-miR-30c-5p
- hsa-miR-3184-3p
- hsa-miR-320a-3p
- hsa-miR-320b
- hsa-miR-320c
- hsa-miR-320d
- hsa-miR-324-3p
- hsa-miR-361-3p
- hsa-miR-3686
- hsa-miR-372-3p
- hsa-miR-373-3p
- hsa-miR-375-3p
- hsa-miR-376b-5p
- hsa-miR-376c-5p
- hsa-miR-378a-5p
- hsa-miR-3973
- hsa-miR-410-3p
- hsa-miR-424-5p
- hsa-miR-4273
- hsa-miR-4279
- hsa-miR-4282
- hsa-miR-4290
- hsa-miR-4326
- hsa-miR-4429
- hsa-miR-4469
- hsa-miR-455-3p
- hsa-miR-4667-3p
- hsa-miR-4677-5p
- hsa-miR-4686
- hsa-miR-4720-3p
- hsa-miR-4726-3p
- hsa-miR-4731-5p
- hsa-miR-4742-3p
- hsa-miR-4753-3p
- hsa-miR-4777-3p
- hsa-miR-4778-5p
- hsa-miR-4804-3p
- hsa-miR-493-5p
- hsa-miR-497-5p
- hsa-miR-5011-5p
- hsa-miR-5089-5p
- hsa-miR-512-3p
- hsa-miR-5193
- hsa-miR-519d-3p
- hsa-miR-520a-3p
- hsa-miR-520b-3p
- hsa-miR-520c-3p
- hsa-miR-520d-3p
- hsa-miR-520e-3p
- hsa-miR-520f-3p
- hsa-miR-520g-3p
- hsa-miR-520h
- hsa-miR-526b-3p
- hsa-miR-548c-3p
- hsa-miR-5580-3p
- hsa-miR-5589-5p
- hsa-miR-615-3p
- hsa-miR-619-5p
- hsa-miR-642a-5p
- hsa-miR-6506-5p
- hsa-miR-6515-3p
- hsa-miR-656-3p
- hsa-miR-6739-3p
- hsa-miR-6749-3p
- hsa-miR-6778-3p
- hsa-miR-6780a-3p
- hsa-miR-6790-3p
- hsa-miR-6796-3p
- hsa-miR-6809-3p
- hsa-miR-6821-3p
- hsa-miR-6838-5p
- hsa-miR-6881-3p
- hsa-miR-6892-3p
- hsa-miR-7111-3p
- hsa-miR-7156-5p
- hsa-miR-760
- hsa-miR-8079
- hsa-miR-875-5p
- hsa-miR-877-3p
- hsa-miR-92a-3p
- hsa-miR-92b-3p
- hsa-miR-93-5p
- hsa-miR-99a-3p
- hsa-miR-99b-3p

microRNA set: eukaryotic translation initiation factor 2B complex (GO:0005851)
